Disease: Sotos' syndrome
Species: Homo sapiens
Database: DisGeNET, curated associations
UMLS: C0175695
Class: Disease or Syndrome

Associated genes (4):
- NSD1 (nuclear receptor binding SET domain protein 1): score 0.70; CLINGEN, CTD, GENOMICS_ENGLAND; 20 papers
- APC2 (APC regulator of Wnt signaling pathway 2): score 0.30; ORPHANET; 1 papers
- SETD2 (SET domain containing 2, histone lysine methyltransferase): score 0.30; ORPHANET; 1 papers
- NRK (Nik related kinase): score 0.30; GENOMICS_ENGLAND; 1 papers
